Organism: Homo sapiens
Source: DrugCentral

Targets (21):
- ADRA1D (adrenoceptor alpha 1D): pKi 7.585; gpcr
- ADRA2A (adrenoceptor alpha 2A): pKi 6.69; gpcr
- ADRA2B (adrenoceptor alpha 2B): pKi 7.523; gpcr
- ADRA2C (adrenoceptor alpha 2C): pKi 7.244; gpcr
- CHRM1 (cholinergic receptor muscarinic 1): antagonist; mechanism of action; pKi 9.636; gpcr
- CHRM2 (cholinergic receptor muscarinic 2): antagonist; pKi 8.854; gpcr
- CHRM3 (cholinergic receptor muscarinic 3): antagonist; pKi 8.959; gpcr
- CHRM4 (cholinergic receptor muscarinic 4): antagonist; pKi 8.959; gpcr
- CHRM5 (cholinergic receptor muscarinic 5): antagonist; pKi 8.553; gpcr
- DRD3 (dopamine receptor D3): pKi 6.654; gpcr
- HRH1 (histamine receptor H1): pKi 8.959; gpcr
- HRH2 (histamine receptor H2): pKi 5.926; gpcr
- HTR2A (5-hydroxytryptamine receptor 2A): pKi 8.157; gpcr
- HTR2B (5-hydroxytryptamine receptor 2B): pKi 6.896; gpcr
- HTR2C (5-hydroxytryptamine receptor 2C): pKi 7.495; gpcr
- HTR6 (5-hydroxytryptamine receptor 6): pKi 5.888; gpcr
- SIGMAR1 (sigma receptor chaperone 1): pKi 7.229; membrane receptor
- SLC6A19 (solute carrier family 6 member 19): inhibitor; pIC50 4.36; transporter
- SLC6A2 (solute carrier family 6 member 2): pKi 5.86; transporter
- SLC6A3 (solute carrier family 6 member 3): pKd 7.253; transporter
- SLC6A4 (solute carrier family 6 member 4): pIC50 4.62; transporter

Compound: benzatropine
